# TG(20:4(5Z,8Z,11Z,14Z)/18:1(11Z)/20:5(5Z,8Z,11Z,14Z,17Z))

Organism: Homo sapiens
Source: Harmonizome dataset HMDB Metabolites of Enzymes
Set type: metabolite
Association: protein-metabolite associations by manual literature curation
Measurement: association by literature curation

Genes (34):
MGLL, CES1, SLC27A1, LIPF, PNPLA3, PNPLA4, CETP, PLB1, CEL, APOA5, LIPC, LIPE, APOE, P4HB, CPT1A, CD36, APOA1, CPT2, APOB, PNLIPRP2, APOC3, MOGAT1, PNLIPRP1, LIPA, MOGAT2,
PNLIP, LPL, APOA4, DGAT2, DGAT1, LIPG, CPT1B, MOGAT3, MTTP

Link: http://www.hmdb.ca/metabolites/HMDB54118
